Organism: Mus musculus
Source: MSigDB 2026.2.Mm, GO biological process

Members (7):
- Ctns (cystinosis, nephropathic)
- Rhpn1 (rhophilin, Rho GTPase binding protein 1)
- Adipoq (adiponectin, C1Q and collagen domain containing)
- Cd2ap (CD2-associated protein)
- Comt (catechol-O-methyltransferase)
- Ednra (endothelin receptor type A)
- Gas6 (growth arrest specific 6)

Set: GOBP_RENAL_ALBUMIN_ABSORPTION
renal albumin absorption
Exact source: GO:0097018
